Phenotype: type II neuroblast
Species: Drosophila melanogaster
Database: FlyBase phenotype annotations (phenotypic class, or the anatomical structure affected)
Description: Neuroblast that divides asymmetrically regenerate itself and produce a smaller intermediate neural progenitor (INP), which can produce multiple ganglion mother cells (Boone and Doe, 2008, Viktorin et al., 2011; Ren et al., 2016). Each type II neuroblast can produce multiple INPs, leading to the generation of multiple sublineages and typically more progeny than type I neuroblasts (Ren et al., 2016). It arises relatively late during embryonic development, delaminating from the dorsal cephalic neuroectoderm during stages 11-15 (Walsh and Doe, 2017). These cells and any existing INPs enter quiescence shortly before larval hatching (Walsh and Doe, 2017). There are eight type II neuroblasts per hemisphere, all belonging to the brain (Walsh and Doe, 2017).
Identifier: FBbt:00100533
Synonyms: TA neuroblast; transiently amplifying neuroblast; transit amplifying neuroblast
Parent terms: is a procephalic neuroblast

Genes whose perturbation gives this phenotype (30):
- pnt (pointed): pnt<05484Δ33> (larval stage, somatic clone) PMID:22143802; pnt<P1-82> (larval stage) PMID:27510969; pnt<P1-90> (larval stage) PMID:27510969
- omd (oocyte maintenance defects): omd<348> (larval stage, somatic clone, increased number) PMID:31018143; omd<126> (larval stage, somatic clone, increased number) PMID:31018143
- ana2 (anastral spindle 2): ana2<719> (larval stage, somatic clone, increased number) PMID:21920316
- trx (trithorax): trx<Z11> (larval stage, somatic clone) PMID:25285447; trx<unspecified> (larval stage, somatic clone) PMID:25285447
- Arl2 (ADP ribosylation factor-like 2): Arl2<Δ156> (somatic clone, third instar larval stage) PMID:26953351; Arl2<Δ309> (somatic clone, third instar larval stage) PMID:26953351
- IntS8 (Integrator 8): IntS8<SH1314> (larval stage, somatic clone, increased number) PMID:31018143
- osa (osa): osa<308> (somatic clone, increased number) PMID:24630726
- brat (brain tumor): brat<DG19310> (increased number) PMID:24257623; brat<unspecified> (larval stage, somatic clone, increased number) PMID:25285447
- Vps35 (Vacuolar protein sorting 35): Vps35<1> (larval stage, somatic clone, increased number) PMID:30176986
- KdelR (KDEL receptor): KdelR<EY07077> (decreased number, larval stage, somatic clone) PMID:38213621; KdelR<k00311> (decreased number, larval stage, somatic clone) PMID:38213621
- IntS1 (Integrator 1): IntS1<EY18784> (larval stage, somatic clone, increased number) PMID:31018143
- hyx (hyrax): hyx<HT622> (increased number, larval stage, somatic clone) PMID:36223339; hyx<w12-46> (increased number, larval stage, somatic clone) PMID:36223339
- dpn (deadpan): dpn<7> (larval stage) PMID:23056424; dpn<7> (larval stage, somatic clone) PMID:21262215
- msps (mini spindles): msps<P18> (somatic clone, third instar larval stage) PMID:26953351
- wts (warts): wts<x1> (somatic clone, third instar larval stage) PMID:26592338
- numb (numb): numb<NP2301> (increased number) PMID:24550111; numb<S52F> (somatic clone, increased number) PMID:21558368; numb<2> (somatic clone, increased number) PMID:24550111
- ham (hamlet): ham<2> (increased number, larval stage) PMID:33241994; ham<SK1> (increased number, larval stage, somatic clone) PMID:33241994
- Drp1 (Dynamin related protein 1): Drp1<KG03815> (larval stage, somatic clone) PMID:35157701
- vib (vibrator): vib<133> (larval stage, somatic clone) PMID:29482721; vib<1105> (larval stage, somatic clone) PMID:29482721
- tll (tailless): tll<l49> (embryonic stage) PMID:31271353
- cno (canoe): cno<R2> (somatic clone, increased number, third instar larval stage) PMID:28619817; cno<R2> (somatic clone, third instar larval stage) PMID:28619817
- Pi4KIIIalpha (Phosphatidylinositol 4-kinase III alpha): Pi4KIIIα<C> (larval stage, somatic clone) PMID:29482721
- Su(H) (Suppressor of Hairless): Su(H)<del47> (somatic clone) PMID:21262215
- Rbbp5 (Retinoblastoma binding protein 5): Rbbp5<null> (larval stage, somatic clone) PMID:25285447
- ash2 (absent, small, or homeotic discs 2): ash2<1> (larval stage, somatic clone) PMID:25285447
- hpo (hippo): hpo<KC202> (somatic clone, third instar larval stage) PMID:26592338
- mts (microtubule star): mts<299> (somatic clone, increased number) PMID:21558368
- scrib (scribble): scrib<1> (somatic clone, third instar larval stage) PMID:28619817
- erm (earmuff): erm<unspecified> (larval stage, somatic clone, increased number) PMID:25285447; erm<unspecified> (increased number, larval stage) PMID:33241994
- N (Notch): N<55e11> (larval stage, somatic clone) PMID:22745313; N<l1N-ts1> (larval stage, temperature conditional) PMID:21262215
